GO term: phagophore
Species: Dictyostelium discoideum
Database: Gene Ontology annotations
Description: A disk-like structure that expands, rounds up into a cup-shaped structure, and eventually closes around its cargo (for example cytoplasmic components) to become an autophagosome or Cvt vesicle.
Identifier: GO:0061908
Parent terms: is a cellular anatomical structure; part of cytoplasm
Aspect: cellular component
Evidence codes: IBA biological aspect of ancestor

Genes annotated directly (3):
- atg5 (autophagy protein 5): is active in, IBA
- DDB_G0277419 (hypothetical protein): is active in, IBA
- DDB_G0282057 (hypothetical protein): is active in, IBA
